Organism: Homo sapiens
Source: Gene Ontology annotations
Aspect: biological process
Evidence codes: IBA biological aspect of ancestor; IDA direct assay; IEA electronic annotation; IMP mutant phenotype; ISS sequence or structural similarity; NAS non-traceable author statement

Genes annotated directly (16):
- ABITRAM (actin binding transcription modulator): involved in, ISS; IBA; IEA
- ADD1 (adducin 1): involved in, NAS PMID:29862265
- ADD2 (adducin 2): involved in, NAS PMID:29862265
- ADD3 (adducin 3): involved in, NAS PMID:29862265
- ARHGAP18 (Rho GTPase activating protein 18): involved in, IMP PMID:21865595; IBA
- DAAM2 (dishevelled associated activator of morphogenesis 2): involved in, IDA PMID:33232676
- ESAM (endothelial cell adhesion molecule): involved in, IDA PMID:20298433
- FCHSD1 (FCH and double SH3 domains 1): involved in, IBA; IEA
- GBA2 (glucosylceramidase beta 2): involved in, ISS; IEA
- HAX1 (HCLS1 associated protein X-1): involved in, IMP PMID:23001182; IBA
- HCLS1 (hematopoietic cell-specific Lyn substrate 1): involved in, IMP PMID:23001182
- LATS1 (large tumor suppressor kinase 1): involved in, IDA PMID:15220930
- PAK3 (p21 (RAC1) activated kinase 3): involved in, IDA PMID:21177870
- PFN2 (profilin 2): involved in, IBA; IEA
- PLEKHG2 (pleckstrin homology and RhoGEF domain containing G2): involved in, IMP PMID:26573021; IBA
- RASA1 (RAS p21 protein activator 1): involved in, IDA PMID:8344248

Genes annotated directly: involved in, IEA (8):
- BAIAP2L1 (BAR/IMD domain containing adaptor protein 2 like 1)
- ARPC5 (actin related protein 2/3 complex subunit 5)
- CYRIB (CYFIP related Rac1 interactor B)
- ARPC5L (actin related protein 2/3 complex subunit 5 like)
- CYFIP2 (cytoplasmic FMR1 interacting protein 2)
- CYRIA (CYFIP related Rac1 interactor A)
- PREX1 (phosphatidylinositol-3,4,5-trisphosphate dependent Rac exchange factor 1)
- CYFIP1 (cytoplasmic FMR1 interacting protein 1)

Genes annotated directly: involved in, IBA (6):
ARHGAP28, ARHGAP40, COTL1, FCHSD2, PFN1, PFN3

Complexes and other annotated entities (2):
- Adducin complex, alpha-beta variant: involved in, NAS PMID:29862265
- Adducin complex, alpha-gamma variant: involved in, NAS PMID:29862265

Further genes annotated to more specific terms (77):
NCKAP1L, NCK1, VASP, TMOD1, BAG4, TMOD3, GSN, HCK, NCK2, TENM1, CDC42EP2, LMOD1, CDC42EP3, SVIL, SLIT2, CCL26, TWF2, ARFGEF1, CAPZA1, BAIAP2, EPS8, KANK3, AVIL, LMOD3, HIP1R,
BAIAP2L2, SCIN, EVL, NCKAP1, CAPZB, CDC42EP1, WASHC2C, SSH2, CCL21, PYCARD, SNX9, MIR214, ALOX15, ASB2, BIN1, TMOD2, ARF6, VILL, CCR7, CCL24, PRKCD, CARMIL2, TMSB4X, FER, TWF1,
SSH1, RDX, LMOD2, SSH3, CAPG, KANK1, PTK2B, VIL1, TRIOBP, FLII, CTTN, C15orf62, CAPZA3, TMOD4, CRACD, CAPZA2, CSF3, CARMIL1, CCL11, MTPN, MYADM, PRKCE, KANK4, CDC42EP4, CDC42EP5,
CFL1, KANK2

GO term: regulation of actin filament polymerization
Any process that modulates the frequency, rate or extent of the assembly of actin filaments by the addition of actin monomers to a filament.
Identifier: GO:0030833
Synonyms: regulation of actin polymerization
Parent terms: is a regulation of actin polymerization or depolymerization; is a regulation of protein polymerization
Regulates: regulates actin filament polymerization
Child terms with annotated genes: negative regulation of actin filament polymerization (42); positive regulation of actin filament polymerization (43); regulation of barbed-end actin filament capping (7)
